resistance to chemicals: decreased (chloramphenicol)
Candida albicans SC5314, Candida Genome Database phenotype annotations

Parent terms: is a resistance to chemicals: decreased

Genes whose perturbation gives this phenotype (2):
- HOG1 (mitogen-activated protein kinase): null, homozygous diploid, classical genetics PMID:19202089
- WOR1 (transcription factor WOR1): overexpression, homozygous diploid, classical genetics PMID:36294593
